# pentose-phosphate shunt, oxidative branch

Organism: Xenopus laevis
Source: Gene Ontology annotations
Aspect: biological process
Evidence codes: IEA electronic annotation

The branch of the pentose-phosphate shunt which involves the oxidation of glucose 6-P and produces ribulose 5-P, reduced NADP+ and carbon dioxide (CO2).

Genes annotated directly (2):
- pgls.S (6-phosphogluconolactonase S homeolog): acts upstream of or within, IEA
- pgls.L (6-phosphogluconolactonase L homeolog): acts upstream of or within, IEA

Identifier: GO:0009051
Synonyms: oxidative branch, pentose pathway; oxidative pentose phosphate pathway; pentose phosphate pathway, oxidative branch; pentose phosphate shunt, oxidative branch; pentose-phosphate pathway, oxidative branch
Parent terms: is a NADPH regeneration; is a carbohydrate derivative metabolic process; part of pentose-phosphate shunt
